RAB11FIP5 (Homo sapiens): relations recorded in curated interaction databases

RAB11FIP5 interacts with AATK (IntAct/BioGRID) [PMID 35384245]; ABCB8 (BioGRID) [PMID 22939629]; ACE2 (BioGRID) [PMID 34709727]; ANPEP (BioGRID) [PMID 34709727]; ANXA4 (BioGRID) [PMID 31536960]; ARF6 (BioGRID) [PMID 16148947]; ARHGAP26 (IntAct/BioGRID) [PMID 28514442, 33961781]; ARL13B (BioGRID) [PMID 35844135]; ARRB1 (IntAct/BioGRID) [PMID 17620599]; ARRB2 (IntAct/BioGRID) [PMID 17620599]; ATE1 (BioGRID) [PMID 33961781]; ATG16L1 (BioGRID) [PMID 37689310]; BID (BioGRID) [PMID 31536960]; BMI1 (IntAct/BioGRID) [PMID 34316702]; BRD3 (BioGRID) [PMID 31753913]; BSG (BioGRID) [PMID 34709727]; C1orf198 (BioGRID) [PMID 31536960]; CAV1 (BioGRID) [PMID 34079125]; CBX5 (BioGRID) [PMID 31536960]; CCDC85A (BioGRID) [PMID 33961781]; CDC42 (BioGRID) [PMID 31871319]; CFTR (IntAct) [PMID 36012204]; CRB3 (IntAct) [PMID 24591568]; CTSB (BioGRID) [PMID 31536960]; CXADR (BioGRID) [PMID 34079125].
RAB11FIP5 interacts with DDAH2 (BioGRID) [PMID 31536960]; DDR2 (IntAct/BioGRID) [PMID 35384245]; DENND6A (BioGRID) [PMID 34079125]; DIPK2A (IntAct) [PMID 29666759]; DNAJC5 (BioGRID) [PMID 33957083]; DVL2 (BioGRID) [PMID 36398662]; EBAG9 (BioGRID) [PMID 34079125]; ECHS1 (BioGRID) [PMID 26344197]; EGFR (BioGRID) [PMID 35384245]; EGLN3 (IntAct/BioGRID) [PMID 26972000]; ENO1 (BioGRID) [PMID 31536960]; ENSA (BioGRID) [PMID 31536960]; EPHB2 (IntAct/BioGRID) [PMID 35384245]; ERH (BioGRID) [PMID 31536960]; FGFR1 (IntAct/BioGRID) [PMID 35384245]; FGFR2 (IntAct/BioGRID) [PMID 35384245]; FGFR4 (IntAct/BioGRID) [PMID 35384245]; FLOT1 (BioGRID) [PMID 34079125]; FOXK1 (BioGRID) [PMID 31536960]; FXN (BioGRID) [PMID 31536960]; GABARAPL2 (IntAct/BioGRID) [PMID 20562859, 31536960]; GATD3 (BioGRID) [PMID 31536960]; GIPC1 (BioGRID) [PMID 31536960]; GJA1 (BioGRID) [PMID 34079125]; GLRX5 (BioGRID) [PMID 31536960].
RAB11FIP5 interacts with GRK5 (BioGRID) [PMID 22952844]; H2BC12L (IntAct/BioGRID) [PMID 30021884]; HAUS1 (BioGRID) [PMID 23443559]; HDGFL2 (BioGRID) [PMID 33961781]; HGFAC (BioGRID) [PMID 31536960]; HINT1 (BioGRID) [PMID 31536960]; HMGN1 (IntAct/BioGRID) [PMID 30021884]; IFITM1 (BioGRID) [PMID 34709727]; IFITM3 (BioGRID) [PMID 34709727]; INA (BioGRID) [PMID 31536960]; ISCA2 (BioGRID) [PMID 33961781]; JMJD8 (BioGRID) [PMID 31536960]; JPT1 (BioGRID) [PMID 31536960]; KCNJ2 (IntAct) [PMID 32541000]; KCNK3 (IntAct) [PMID 36012204]; KIF3A (IntAct) [PMID 24591568]; KLHL15 (BioGRID) [PMID 33961781]; KLHL8 (BioGRID) [PMID 33961781]; KRAS (BioGRID) [PMID 34079125]; LACTB2 (BioGRID) [PMID 31536960]; LAMP2 (BioGRID) [PMID 34079125]; LAMP3 (BioGRID) [PMID 34079125]; LAMTOR1 (BioGRID) [PMID 34079125]; LMTK2 (IntAct/BioGRID) [PMID 35384245]; LMTK3 (IntAct/BioGRID) [PMID 35384245].
RAB11FIP5 interacts with LYN (BioGRID) [PMID 34079125]; LZTS2 (IntAct/BioGRID) [PMID 28514442]; MARCKS (BioGRID) [PMID 34079125]; MCC (BioGRID) [PMID 33961781]; MPST (BioGRID) [PMID 31536960]; MRPL12 (IntAct/BioGRID) [PMID 28514442, 33961781]; MTPN (BioGRID) [PMID 31536960]; MYC (IntAct/BioGRID) [PMID 21150319]; NAPG (BIND/BioGRID/HPRD) [PMID 11278501, 12554740, 33961781]; NCKIPSD (IntAct/BioGRID) [PMID 28514442, 33961781]; NENF (BioGRID) [PMID 31536960]; NFKB2 (BioGRID) [PMID 27609421]; NOS2 (BioGRID) [PMID 31536960]; NR3C1 (BioGRID) [PMID 31182584]; NTRK1 (IntAct/BioGRID) [PMID 35384245]; NTRK2 (IntAct/BioGRID) [PMID 35384245]; NTRK3 (IntAct/BioGRID) [PMID 35384245]; NUP93 (BioGRID) [PMID 31536960]; OCLN (BioGRID) [PMID 34079125]; PARK7 (BioGRID) [PMID 31536960]; PCMT1 (BioGRID) [PMID 31536960]; PCNP (BioGRID) [PMID 31536960]; PDGFRB (IntAct/BioGRID) [PMID 35384245]; PDP1 (BioGRID) [PMID 31536960]; PDZD2 (BioGRID) [PMID 31536960].
RAB11FIP5 interacts with PGK1 (BioGRID) [PMID 31536960]; PHPT1 (BioGRID) [PMID 31536960]; PIGR (BioGRID) [PMID 34638806]; PML (BioGRID) [PMID 34795231]; PPP2R1A (BioGRID) [PMID 33961781]; PPP2R2A (IntAct/BioGRID) [PMID 26496610]; PPP2R2B (BioGRID) [PMID 33961781]; PPP2R2D (IntAct/BioGRID) [PMID 28514442, 33961781]; PRDX5 (BioGRID) [PMID 31536960]; PSAP (BioGRID) [PMID 31536960]; PSME3 (BioGRID) [PMID 35271311]; PTPRH (IntAct/BioGRID) [PMID 27880917]; RAB11A (BIND/IntAct/BioGRID/HPRD) [PMID 11163216, 11481332, 11495908, 12554740, 16148947, 24591568 and 7 more]; RAB11B (IntAct/BioGRID/HPRD) [PMID 11495908, 26186194, 28514442, 33961781]; RAB11FIP1 (BioGRID) [PMID 34638806]; RAB11FIP2 (BioGRID) [PMID 12364336]; RAB11FIP3 (IntAct) [PMID 24591568]; RAB11FIP4 (BioGRID/HPRD) [PMID 12470645]; RAB14 (BioGRID) [PMID 19702578]; RAB25 (BioGRID/HPRD) [PMID 11481332, 11495908, 24056041, 37232246]; RAB35 (BioGRID) [PMID 34079125]; RAB3B (BioGRID) [PMID 34079125]; RAB4A (BioGRID) [PMID 34079125]; RAB5A (BioGRID) [PMID 34079125]; RAB7A (BioGRID) [PMID 34432599].
RAB11FIP5 interacts with RAB9A (BioGRID) [PMID 34079125]; RAC1 (BioGRID) [PMID 31871319]; RAC2 (BioGRID) [PMID 31871319]; RAC3 (BioGRID) [PMID 31871319]; RBM42 (BioGRID) [PMID 33961781]; RFFL (BioGRID) [PMID 30659120]; RHOB (BioGRID) [PMID 31871319, 34079125]; RHOD (BioGRID) [PMID 31871319]; RHOG (BioGRID) [PMID 31871319]; RHOJ (BioGRID) [PMID 31871319]; RHOQ (BioGRID) [PMID 31871319]; RHOU (BioGRID) [PMID 31871319]; RNF4 (BioGRID) [PMID 29180619]; RNF43 (BioGRID) [PMID 34702444]; RNPS1 (BioGRID) [PMID 33961781]; RO60 (HPRD) [PMID 10545525]; RPL34 (BioGRID) [PMID 33961781]; SCAMP2 (BioGRID) [PMID 35271311]; SDC3 (BioGRID) [PMID 27880917]; SELENOM (BioGRID) [PMID 31536960]; SFN (IntAct) [PMID 36931259]; SGF29 (IntAct/BioGRID) [PMID 26186194, 28514442, 33961781]; SMAD3 (IntAct/BioGRID) [PMID 18729074]; SNX18 (IntAct) [PMID 24591568]; SORT1 (IntAct/BioGRID) [PMID 26496610].
RAB11FIP5 interacts with SRI (BioGRID) [PMID 31536960]; STT3B (IntAct) [PMID 35384245]; STX6 (BioGRID) [PMID 31536960, 34079125]; STX7 (BioGRID) [PMID 34079125]; STXBP2 (BioGRID) [PMID 31536960]; STYK1 (IntAct/BioGRID) [PMID 35384245]; SUMO1 (BioGRID) [PMID 31536960]; TBCA (BioGRID) [PMID 31536960]; TMEM17 (IntAct/BioGRID) [PMID 26638075]; TNIP1 (BioGRID) [PMID 36898370]; TRIM21 (BioGRID) [PMID 34638806]; TRIM25 (BioGRID) [PMID 29117863]; TSC1 (IntAct) [PMID 17355907]; TULP3 (BioGRID) [PMID 33187986]; TXNDC12 (BioGRID) [PMID 31536960]; TYRO3 (BioGRID) [PMID 35384245]; UPF1 (BioGRID) [PMID 31536960]; VASP (BioGRID) [PMID 34079125]; VIRMA (BioGRID) [PMID 29507755]; WDR47 (BioGRID) [PMID 33961781]; XPO1 (BioGRID) [PMID 26673895]; YWHAB (IntAct/BioGRID) [PMID 36931259]; YWHAE (BioGRID) [PMID 35271311]; YWHAG (IntAct/BioGRID/HPRD) [PMID 15324660, 36931259]; YWHAH (IntAct/BioGRID) [PMID 36931259].
RAB11FIP5 interacts with YWHAZ (IntAct/BioGRID) [PMID 35271311, 36931259]; ZCCHC10 (BioGRID) [PMID 33961781]; ZFPL1 (BioGRID) [PMID 34079125]; ZRANB1 (BioGRID) [PMID 35944360]; ZYG11B (BioGRID) [PMID 33961781].